# ZNF155 (zinc finger protein 155)

Organism: Homo sapiens
Source: TFLink, small- and large-scale evidence

Targets (2):
TSC22D4, C1orf159
